Organism: Rattus norvegicus
Source: miEAA, KEGG mature

microRNAs (21):
rno-let-7a-5p, rno-miR-1-3p, rno-miR-125a-5p, rno-miR-132-3p, rno-miR-15b-5p, rno-miR-16-5p, rno-miR-17-5p, rno-miR-181a-5p, rno-miR-181d-3p, rno-miR-19b-3p, rno-miR-290, rno-miR-29b-3p, rno-miR-30c-1-3p, rno-miR-30e-5p, rno-miR-338-3p, rno-miR-34a-5p, rno-miR-384-5p, rno-miR-664-3p, rno-miR-7a-5p, rno-miR-7b, rno-miR-93-5p

microRNA set: Estrogen signaling pathway
